Gene set: quinone biosynthetic process (GO:1901663)
Species: Caenorhabditis elegans
Database: WormEnrichr library GO Biological Process 2018
Set type: genes annotated to a Gene Ontology biological process

Genes (9):
coq-8, coq-1, clk-1, coq-3, coq-6, coq-5, coq-2, coq-4, Y62E10A.6
